# Elevated expression in B-cells (cell type)

Organism: Homo sapiens
Source: Human Protein Atlas

Genes (354):
- ADAM19: (cell type enhanced, 258.4 nCPM)
- ADAM28: (cell type enhanced, 767.0 nCPM)
- ADAMDEC1: (cell type enhanced, 10.0 nCPM)
- ADAMTS6: (cell type enhanced, 83.6 nCPM)
- ADGRE5: (cell type enhanced, 343.2 nCPM)
- ADGRG5: (cell type enhanced, 28.1 nCPM)
- AFF3: (cell type enhanced, 2597.4 nCPM)
- AICDA: (cell type enhanced, 1.8 nCPM)
- AIM2: (cell type enhanced, 137.0 nCPM)
- AKNA: (cell type enhanced, 150.3 nCPM)
- AMZ1: (cell type enhanced, 68.6 nCPM)
- ANGPTL1: (cell type enhanced, 280.9 nCPM)
- ANKRD44: (cell type enhanced, 1469.9 nCPM)
- APOBEC3D: (cell type enhanced, 1.9 nCPM)
- APOBEC3G (apolipoprotein B mRNA editing enzyme catalytic subunit 3G): (cell type enhanced, 40.0 nCPM)
- ARHGAP11B: (cell type enhanced, 1.4 nCPM)
- ARHGAP24: (cell type enhanced, 1836.7 nCPM)
- ARHGAP25: (cell type enhanced, 277.4 nCPM)
- ARHGAP30: (cell type enhanced, 91.2 nCPM)
- ARHGAP4 (Rho GTPase activating protein 4): (cell type enhanced, 39.2 nCPM)
- ARHGAP45: (cell type enhanced, 85.9 nCPM)
- ARHGEF1: (cell type enhanced, 100.9 nCPM)
- ARHGEF18: (cell type enhanced, 600.2 nCPM)
- ARID5B: (cell type enhanced, 978.9 nCPM)
- ARL11: (cell type enhanced, 19.0 nCPM)
- ARL14EPL: (cell type enhanced, 3.0 nCPM)
- ASB2: (cell type enhanced, 1.1 nCPM)
- ATF7IP: (cell type enhanced, 577.9 nCPM)
- ATP2A3: (cell type enhanced, 146.9 nCPM)
- BACH2: (cell type enhanced, 2052.5 nCPM)
- BANK1: (cell type enriched, 2483.0 nCPM)
- BCAS4: (cell type enhanced, 109.8 nCPM)
- BCL11A: (cell type enhanced, 441.3 nCPM)
- BCL2: (cell type enhanced, 739.7 nCPM)
- BEND4: (cell type enhanced, 17.0 nCPM)
- BLK (BLK proto-oncogene, Src family tyrosine kinase): (cell type enriched, 165.6 nCPM)
- BLNK: (cell type enhanced, 211.3 nCPM)
- BTG1: (cell type enhanced, 2093.5 nCPM)
- BTK: (cell type enhanced, 81.0 nCPM)
- BTLA: (cell type enhanced, 121.1 nCPM)
- BTN2A2: (cell type enhanced, 32.6 nCPM)
- C12orf42: (cell type enhanced, 198.1 nCPM)
- C16orf54: (cell type enhanced, 29.3 nCPM)
- CARD11: (cell type enhanced, 429.6 nCPM)
- CARMIL2 (capping protein regulator and myosin 1 linker 2): (cell type enhanced, 11.0 nCPM)
- CBFA2T3: (cell type enhanced, 49.1 nCPM)
- CCDC88C: (cell type enhanced, 176.3 nCPM)
- CCND3: (cell type enhanced, 851.5 nCPM)
- CCR6: (cell type enhanced, 5.8 nCPM)
- CCR7: (cell type enhanced, 116.3 nCPM)
- CD180 (CD180 molecule): (cell type enhanced, 47.7 nCPM)
- CD19 (CD19 molecule): (cell type enhanced, 83.9 nCPM)
- CD1D: (cell type enhanced, 13.1 nCPM)
- CD22: (cell type enhanced, 284.8 nCPM)
- CD244: (cell type enhanced, 16.4 nCPM)
- CD37: (cell type enhanced, 991.1 nCPM)
- CD40: (cell type enhanced, 100.5 nCPM)
- CD48: (cell type enhanced, 302.7 nCPM)
- CD53 (CD53 molecule): (cell type enhanced, 453.6 nCPM)
- CD69: (group enriched, 1058.2 nCPM)
- CD70: (cell type enhanced, 75.9 nCPM)
- CD72: (cell type enhanced, 89.0 nCPM)
- CD74: (cell type enhanced, 3923.1 nCPM)
- CD79A: (group enriched, 683.6 nCPM)
- CD79B: (cell type enriched, 18.6 nCPM)
- CD80: (cell type enhanced, 22.4 nCPM)
- CD83: (cell type enhanced, 1196.9 nCPM)
- CD96: (cell type enhanced, 159.3 nCPM)
- CDC42SE2: (cell type enhanced, 877.1 nCPM)
- CEACAM21: (cell type enhanced, 2.9 nCPM)
- CIITA: (cell type enhanced, 169.4 nCPM)
- CLEC17A (C-type lectin domain containing 17A): (group enriched, 66.8 nCPM)
- CLEC2D: (cell type enhanced, 253.8 nCPM)
- CNR2: (group enriched, 160.7 nCPM)
- COL19A1: (cell type enhanced, 306.7 nCPM)
- CORO1A: (cell type enhanced, 201.6 nCPM)
- CR1: (cell type enhanced, 176.8 nCPM)
- CR2 (complement C3d receptor 2): (cell type enriched, 56.7 nCPM)
- CXCR4: (cell type enhanced, 1506.7 nCPM)
- CXCR5: (group enriched, 108.5 nCPM)
- CYRIA: (cell type enhanced, 292.1 nCPM)
- CYSLTR1: (cell type enhanced, 89.8 nCPM)
- CYTIP: (cell type enhanced, 394.7 nCPM)
- DCK: (cell type enhanced, 66.1 nCPM)
- DENND1C: (cell type enhanced, 35.4 nCPM)
- DIPK1A: (cell type enhanced, 245.4 nCPM)
- DOCK11: (cell type enhanced, 243.4 nCPM)
- DOCK2: (cell type enhanced, 429.4 nCPM)
- DPEP2: (cell type enhanced, 49.2 nCPM)
- DRAM2: (cell type enhanced, 196.7 nCPM)
- E2F5: (cell type enhanced, 86.4 nCPM)
- EAF2: (cell type enhanced, 121.8 nCPM)
- EBF1 (EBF transcription factor 1): (cell type enhanced, 1040.0 nCPM)
- EIF2AK3: (cell type enhanced, 451.6 nCPM)
- ENSG00000249141: (cell type enhanced, 12.6 nCPM)
- ENSG00000285868: (cell type enhanced, 43.0 nCPM)
- ENSG00000285947: (group enriched, 3.5 nCPM)
- ENSG00000289809: (cell type enhanced, 115.2 nCPM)
- ERAP2: (cell type enhanced, 107.9 nCPM)
- ERFL (ETS repressor factor like): (cell type enhanced, 2.6 nCPM)
- ETS1 (ETS proto-oncogene 1, transcription factor): (cell type enhanced, 226.5 nCPM)
- EVI2B: (cell type enhanced, 166.7 nCPM)
- FAM117B: (cell type enhanced, 200.1 nCPM)
- FAM177B (family with sequence similarity 177 member B): (cell type enhanced, 80.0 nCPM)
- FCER2: (cell type enriched, 115.8 nCPM)
- FCGR2B: (cell type enhanced, 56.2 nCPM)
- FCHO1: (cell type enhanced, 29.3 nCPM)
- FCHSD2: (cell type enhanced, 1232.7 nCPM)
- FCMR: (cell type enhanced, 296.5 nCPM)
- FCRL1: (cell type enriched, 543.2 nCPM)
- FCRL2: (group enriched, 141.3 nCPM)
- FCRL3: (cell type enhanced, 54.9 nCPM)
- FCRL4 (Fc receptor like 4): (group enriched, 3.4 nCPM)
- FCRL5: (cell type enhanced, 114.5 nCPM)
- FCRLA: (cell type enhanced, 67.8 nCPM)
- FGD2: (cell type enhanced, 135.4 nCPM)
- FLI1: (cell type enhanced, 294.4 nCPM)
- FNBP1: (cell type enhanced, 794.3 nCPM)
- GAPT: (cell type enhanced, 65.6 nCPM)
- GDF7 (growth differentiation factor 7): (cell type enhanced, 10.9 nCPM)
- GJA3: (cell type enhanced, 2.4 nCPM)
- GLYATL1B: (cell type enriched, 1.9 nCPM)
- GNG7: (cell type enhanced, 766.8 nCPM)
- GPR132: (cell type enhanced, 77.1 nCPM)
- GPR174: (cell type enhanced, 34.2 nCPM)
- GPR18: (cell type enhanced, 58.4 nCPM)
- GPR183: (cell type enhanced, 302.1 nCPM)
- GPSM3: (cell type enhanced, 8.9 nCPM)
- GRAP (GRB2 related adaptor protein): (cell type enhanced, 26.3 nCPM)
- GRAPL: (group enriched, 17.3 nCPM)
- GRK3 (G protein-coupled receptor kinase 3): (cell type enhanced, 311.8 nCPM)
- GRK5 (G protein-coupled receptor kinase 5): (cell type enhanced, 252.1 nCPM)
- GSAP: (cell type enhanced, 247.5 nCPM)
- H3C13: (cell type enhanced, 1.6 nCPM)
- HHEX: (cell type enhanced, 52.5 nCPM)
- HLA-DMA: (cell type enhanced, 129.8 nCPM)
- HLA-DMB: (cell type enhanced, 33.5 nCPM)
- HLA-DOA: (cell type enhanced, 6.5 nCPM)
- HLA-DOB: (cell type enhanced, 5.4 nCPM)
- HLA-DPB1: (cell type enhanced, 630.3 nCPM)
- HLA-DQA1: (group enriched, 437.5 nCPM)
- HLA-DQA2: (cell type enhanced, 9.0 nCPM)
- HLA-DQB1 (major histocompatibility complex, class II, DQ beta 1): (cell type enhanced, 350.2 nCPM)
- HLA-DRB1: (cell type enhanced, 580.9 nCPM)
- HLA-DRB5: (cell type enhanced, 90.8 nCPM)
- HSH2D: (cell type enhanced, 99.7 nCPM)
- HTR3A: (cell type enhanced, 5.5 nCPM)
- HVCN1: (cell type enhanced, 209.1 nCPM)
- ICAM3: (cell type enhanced, 91.2 nCPM)
- ICOSLG (inducible T cell costimulator ligand): (cell type enhanced, 2.6 nCPM)
- IGHM: (group enriched, 476.0 nCPM)
- IKZF1: (cell type enhanced, 398.1 nCPM)
- IKZF3: (group enriched, 402.3 nCPM)
- IL12RB1: (cell type enhanced, 15.2 nCPM)
- IL16: (cell type enhanced, 102.4 nCPM)
- IL21R: (cell type enhanced, 25.3 nCPM)
- IL26: (cell type enhanced, 4.7 nCPM)
- IL27RA: (cell type enhanced, 4.7 nCPM)
- IL2RA: (cell type enhanced, 45.2 nCPM)
- IL2RG: (cell type enhanced, 3.2 nCPM)
- INSYN2B: (cell type enhanced, 47.0 nCPM)
- IRF4: (cell type enhanced, 107.0 nCPM)
- IRF8: (cell type enhanced, 389.8 nCPM)
- ISG20: (cell type enhanced, 321.2 nCPM)
- ITGA4: (cell type enhanced, 236.4 nCPM)
- ITGAL: (cell type enhanced, 53.7 nCPM)
- ITGB7: (cell type enhanced, 21.4 nCPM)
- ITPR1: (cell type enhanced, 556.3 nCPM)
- JADE3 (jade family PHD finger 3): (cell type enhanced, 146.0 nCPM)
- JAK3: (cell type enhanced, 53.0 nCPM)
- KBTBD8: (cell type enhanced, 34.1 nCPM)
- KCNQ5: (cell type enhanced, 506.7 nCPM)
- KHDRBS2: (cell type enhanced, 372.9 nCPM)
- KLF2: (cell type enhanced, 765.7 nCPM)
- KLHL14: (cell type enhanced, 79.6 nCPM)
- KLHL6 (kelch like family member 6): (cell type enhanced, 134.0 nCPM)
- KMO: (cell type enhanced, 65.5 nCPM)
- KYNU: (cell type enhanced, 234.9 nCPM)
- L3MBTL3: (cell type enhanced, 90.9 nCPM)
- LAPTM5: (cell type enhanced, 780.6 nCPM)
- LAT2: (cell type enhanced, 118.3 nCPM)
- LAX1 (lymphocyte transmembrane adaptor 1): (cell type enhanced, 21.4 nCPM)
- LCK: (cell type enhanced, 24.4 nCPM)
- LIMD2: (cell type enhanced, 4.2 nCPM)
- LINGO3: (cell type enhanced, 80.8 nCPM)
- LIX1: (cell type enhanced, 20.1 nCPM)
- LOC728743 (zinc finger domain-containing protein LOC728743): (cell type enhanced, 18.9 nCPM)
- LPAR5: (cell type enhanced, 25.7 nCPM)
- LSP1: (cell type enhanced, 20.4 nCPM)
- LTB (lymphotoxin beta): (cell type enhanced, 34.8 nCPM)
- LTB4R: (cell type enhanced, 2.4 nCPM)
- LY86: (cell type enhanced, 225.2 nCPM)
- LY9: (cell type enhanced, 425.1 nCPM)
- MAP3K1 (mitogen-activated protein kinase kinase kinase 1): (cell type enhanced, 303.0 nCPM)
- MAP4K1: (cell type enhanced, 31.2 nCPM)
- MARCHF1: (cell type enhanced, 788.7 nCPM)
- MCOLN2: (cell type enhanced, 77.0 nCPM)
- MCUB (mitochondrial calcium uniporter dominant negative subunit beta): (cell type enhanced, 141.7 nCPM)
- MEF2C: (cell type enhanced, 1114.2 nCPM)
- MFNG: (cell type enhanced, 31.1 nCPM)
- MGAT5: (cell type enhanced, 1122.8 nCPM)
- MICB (MHC class I polypeptide-related sequence B): (cell type enhanced, 1.7 nCPM)
- MOB3A: (cell type enhanced, 142.8 nCPM)
- MS4A1: (cell type enriched, 884.8 nCPM)
- MYO1G: (cell type enhanced, 41.3 nCPM)
- NCKAP1L: (cell type enhanced, 112.0 nCPM)
- NCOA3: (cell type enhanced, 756.0 nCPM)
- NCR3: (cell type enhanced, 11.0 nCPM)
- NDUFAF6: (cell type enhanced, 301.1 nCPM)
- NETO1: (cell type enhanced, 91.9 nCPM)
- NFATC1 (nuclear factor of activated T cells 1): (cell type enhanced, 124.6 nCPM)
- NFKBID: (cell type enhanced, 125.4 nCPM)
- NIBAN3: (group enriched, 260.8 nCPM)
- NLRC3: (cell type enhanced, 35.0 nCPM)
- NLRC5: (cell type enhanced, 105.8 nCPM)
- NLRP1: (cell type enhanced, 139.7 nCPM)
- NUP210: (cell type enhanced, 112.3 nCPM)
- OR56B2: (cell type enhanced, 1.9 nCPM)
- ORAI2: (cell type enhanced, 132.7 nCPM)
- OSBPL10 (oxysterol binding protein like 10): (cell type enhanced, 723.7 nCPM)
- OSTN (osteocrin): (cell type enhanced, 10.9 nCPM)
- P2RX5: (cell type enhanced, 1.7 nCPM)
- P2RY10: (group enriched, 119.2 nCPM)
- P2RY8: (cell type enhanced, 307.6 nCPM)
- PARP14: (cell type enhanced, 251.3 nCPM)
- PARP15: (cell type enhanced, 279.1 nCPM)
- PARVG: (cell type enhanced, 65.0 nCPM)
- PATL2: (cell type enhanced, 23.3 nCPM)
- PAX5: (cell type enriched, 496.0 nCPM)
- PDE7A: (cell type enhanced, 700.8 nCPM)
- PEAK3: (cell type enhanced, 12.1 nCPM)
- PIK3AP1: (cell type enhanced, 201.3 nCPM)
- PIK3CD: (cell type enhanced, 117.5 nCPM)
- PIK3CG (phosphatidylinositol-4,5-bisphosphate 3-kinase catalytic subunit gamma): (cell type enhanced, 66.2 nCPM)
- PIK3IP1: (cell type enhanced, 136.4 nCPM)
- PIP4K2A: (cell type enhanced, 537.5 nCPM)
- PLCG2: (cell type enhanced, 96.3 nCPM)
- PLEKHA2: (cell type enhanced, 321.7 nCPM)
- PLEKHG1: (cell type enhanced, 503.6 nCPM)
- PLEKHG7: (cell type enhanced, 81.4 nCPM)
- PNOC: (cell type enhanced, 43.1 nCPM)
- POU2AF1 (POU class 2 homeobox associating factor 1): (cell type enhanced, 157.5 nCPM)
- POU2F2: (cell type enhanced, 340.8 nCPM)
- PPP1R16B: (cell type enhanced, 365.8 nCPM)
- PRCD: (cell type enhanced, 27.1 nCPM)
- PRDM2: (cell type enhanced, 675.9 nCPM)
- PRDM4: (cell type enhanced, 126.1 nCPM)
- PRKCB: (cell type enhanced, 1418.0 nCPM)
- PTPN22: (cell type enhanced, 128.7 nCPM)
- PTPN7: (cell type enhanced, 44.0 nCPM)
- PTPRCAP: (cell type enhanced, 8.4 nCPM)
- QRSL1: (cell type enhanced, 95.1 nCPM)
- RAB30: (cell type enhanced, 166.2 nCPM)
- RABEP2: (cell type enhanced, 125.2 nCPM)
- RAC2: (cell type enhanced, 198.0 nCPM)
- RALGPS2: (cell type enhanced, 1377.7 nCPM)
- RAPGEF1: (cell type enhanced, 522.4 nCPM)
- RASAL3: (cell type enhanced, 45.9 nCPM)
- RCSD1: (cell type enhanced, 558.0 nCPM)
- REL (REL proto-oncogene, NF-kB subunit): (cell type enhanced, 620.1 nCPM)
- RFTN1: (cell type enhanced, 173.5 nCPM)
- RGS1: (cell type enhanced, 284.2 nCPM)
- RGS19: (cell type enhanced, 83.6 nCPM)
- RHBDF2: (cell type enhanced, 112.5 nCPM)
- RHEBL1: (cell type enhanced, 9.7 nCPM)
- RHOH (ras homolog family member H): (cell type enhanced, 771.4 nCPM)
- RNASE6: (cell type enhanced, 78.8 nCPM)
- RPS4Y2: (group enriched, 2.6 nCPM)
- RUBCNL: (cell type enhanced, 295.4 nCPM)
- RUNX3: (cell type enhanced, 122.9 nCPM)
- S1PR1: (cell type enhanced, 19.9 nCPM)
- S1PR4: (cell type enhanced, 38.3 nCPM)
- SASH3: (cell type enhanced, 60.5 nCPM)
- SCIMP: (cell type enhanced, 129.5 nCPM)
- SCML4: (cell type enhanced, 89.0 nCPM)
- SEL1L3: (cell type enhanced, 603.6 nCPM)
- SEPTIN6: (cell type enhanced, 262.5 nCPM)
- SERPINA9 (serpin family A member 9): (cell type enhanced, 2.2 nCPM)
- SESN3 (sestrin 3): (cell type enhanced, 346.9 nCPM)
- SH2B2: (cell type enhanced, 38.5 nCPM)
- SH2D3C: (cell type enhanced, 50.0 nCPM)
- SHISAL2A: (cell type enhanced, 103.3 nCPM)
- SIDT1: (cell type enhanced, 179.0 nCPM)
- SIGLEC10: (cell type enhanced, 21.8 nCPM)
- SIT1: (cell type enhanced, 42.8 nCPM)
- SLAMF1: (cell type enhanced, 43.2 nCPM)
- SLAMF6: (cell type enhanced, 63.4 nCPM)
- SLC9A7 (solute carrier family 9 member A7): (cell type enhanced, 152.4 nCPM)
- SNX2: (cell type enhanced, 391.0 nCPM)
- SNX20: (cell type enhanced, 13.4 nCPM)
- SNX22: (cell type enhanced, 33.1 nCPM)
- SP100: (cell type enhanced, 782.2 nCPM)
- SP110: (cell type enhanced, 374.8 nCPM)
- SP140: (cell type enhanced, 428.1 nCPM)
- SP140L: (cell type enhanced, 157.9 nCPM)
- SPIB: (group enriched, 65.7 nCPM)
- SSPN: (cell type enhanced, 152.0 nCPM)
- ST6GAL1: (cell type enhanced, 990.0 nCPM)
- ST8SIA4: (cell type enhanced, 171.1 nCPM)
- STAP1: (cell type enhanced, 193.1 nCPM)
- STK17A: (cell type enhanced, 458.1 nCPM)
- STK17B: (cell type enhanced, 616.6 nCPM)
- STK4: (cell type enhanced, 579.1 nCPM)
- STX7: (cell type enhanced, 318.2 nCPM)
- SWAP70: (cell type enhanced, 423.7 nCPM)
- SYK (spleen associated tyrosine kinase): (cell type enhanced, 321.9 nCPM)
- TAL2: (cell type enhanced, 2.0 nCPM)
- TAMALIN: (cell type enhanced, 84.9 nCPM)
- TBC1D10C: (cell type enhanced, 82.6 nCPM)
- TCOF1: (cell type enhanced, 111.1 nCPM)
- TFEB: (cell type enhanced, 110.8 nCPM)
- TFEC: (cell type enhanced, 130.0 nCPM)
- TLR10: (group enriched, 68.4 nCPM)
- TLR7: (cell type enhanced, 7.8 nCPM)
- TMC6: (cell type enhanced, 101.7 nCPM)
- TMC8: (cell type enhanced, 139.9 nCPM)
- TMEM131L: (cell type enhanced, 542.1 nCPM)
- TMEM154: (cell type enhanced, 223.3 nCPM)
- TMEM156: (cell type enhanced, 337.0 nCPM)
- TMEM243: (cell type enhanced, 240.9 nCPM)
- TMEM273: (cell type enhanced, 29.8 nCPM)
- TNFAIP8: (cell type enhanced, 549.3 nCPM)
- TNFRSF10A: (cell type enhanced, 50.6 nCPM)
- TNFRSF13B: (group enriched, 133.1 nCPM)
- TNFRSF13C: (group enriched, 271.1 nCPM)
- TNFSF8: (cell type enhanced, 44.5 nCPM)
- TNFSF9: (cell type enhanced, 34.6 nCPM)
- TP53INP1: (cell type enhanced, 198.6 nCPM)
- TPD52: (cell type enhanced, 327.7 nCPM)
- TRAF3: (cell type enhanced, 397.1 nCPM)
- TRAF3IP3: (cell type enhanced, 136.9 nCPM)
- TRAF5: (cell type enhanced, 159.4 nCPM)
- TRBC2: (cell type enhanced, 54.1 nCPM)
- TREML2: (cell type enhanced, 8.3 nCPM)
- TRIM22: (cell type enhanced, 190.0 nCPM)
- TSC22D3 (TSC22 domain family member 3): (cell type enhanced, 975.6 nCPM)
- TTC24 (tetratricopeptide repeat domain 24): (cell type enhanced, 6.5 nCPM)
- TXNIP: (cell type enhanced, 1925.8 nCPM)
- UVRAG: (cell type enhanced, 672.8 nCPM)
- VAV1: (cell type enhanced, 101.4 nCPM)
- VPREB3 (V-set pre-B cell surrogate light chain 3): (group enriched, 198.9 nCPM)
- WDFY4: (cell type enhanced, 336.3 nCPM)
- WIPF1: (cell type enhanced, 338.5 nCPM)
- WNT16: (cell type enhanced, 11.9 nCPM)
- ZBP1: (cell type enhanced, 23.8 nCPM)
- ZC3H12D: (cell type enhanced, 40.3 nCPM)
- ZCCHC18: (cell type enhanced, 4.0 nCPM)
- ZNF107: (cell type enhanced, 108.9 nCPM)
- ZNF296: (cell type enhanced, 22.6 nCPM)
- ZNF331: (cell type enhanced, 767.0 nCPM)
- ZNF669: (cell type enhanced, 21.2 nCPM)
- ZNF831: (cell type enhanced, 70.0 nCPM)
- ZNF860: (cell type enhanced, 30.9 nCPM)
- ZNF92: (cell type enhanced, 66.3 nCPM)
